# GDP-Man:Man(2)GlcNAc(2)-PP-Dol alpha-1,6-mannosyltransferase activity

Organism: Dictyostelium discoideum
Source: Gene Ontology annotations
Aspect: molecular function
Evidence codes: IEA electronic annotation; ISS sequence or structural similarity

Catalysis of the reaction: an alpha-D-Man-(1->3)-beta-D-Man-(1->4)-beta-D-GlcNAc-(1->4)-alpha-D-GlcNAc-diphospho-di-trans,poly-cis-dolichol + GDP-alpha-D-mannose = an alpha-D-Man-(1->3)-[alpha-D-Man-(1->6)]-beta-D-Man-(1->4)-beta-D-GlcNAc-(1->4)-alpha-D-GlcNAc-diphospho-di-trans,poly-cis-dolichol + GDP + H+.

Genes annotated directly (1):
- alg2 (hypothetical protein): enables, IEA; ISS

Identifier: GO:0102704
Parent terms: is a alpha-1,6-mannosyltransferase activity; is a GlcNAc(2)-PP-Dol mannosyltransferase activity
